iron-sulfur cluster assembly
Saccharomyces cerevisiae S288C, Gene Ontology annotations

The incorporation of iron and exogenous sulfur into a metallo-sulfur cluster.

Identifier: GO:0016226
Synonyms: iron-sulphur cluster assembly
Parent terms: is a metallo-sulfur cluster assembly
Child terms with annotated genes: [2Fe-2S] cluster assembly (4); [4Fe-4S] cluster assembly (6)
Aspect: biological process
Evidence codes: IBA biological aspect of ancestor; IDA direct assay; IEA electronic annotation; IGI genetic interaction; IMP mutant phenotype; IPI physical interaction; NAS non-traceable author statement

Genes annotated directly (33):
- ACP1 (acyl carrier protein): involved in, IMP PMID:27540631; NAS PMID:34199378
- ATM1 (ATP-binding cassette Fe/S cluster precursor transporter ATM1): involved in, IMP PMID:10406803; IMP PMID:31040179
- BOL1 (Bol1p): involved in, NAS PMID:27532773
- BOL2 (Bol2p): involved in, NAS PMID:19715344
- BOL3 (Bol3p): involved in, NAS PMID:27532773
- CFD1 (iron-sulfur cluster assembly protein CFD1): involved in, IMP PMID:12970194; IDA PMID:17401378; IEA; IBA
- CIA1 (iron-sulfur cluster assembly protein CIA1): involved in, IMP PMID:16314508; IGI with UniProtKB:O76071 PMID:17937914; IMP PMID:17937914; NAS PMID:22678362; 2 more
- CIA2 (iron-sulfur cluster assembly protein CIA2): involved in, IMP PMID:22678362; NAS PMID:22678362
- DRE2 (electron carrier DRE2): involved in, IMP PMID:18625724; IDA PMID:20802492; IMP PMID:20802492; IEA; 1 more
- ECM10 (Hsp70 family ATPase ECM10): involved in, IBA
- GRX3 (monothiol glutaredoxin GRX3): involved in, NAS PMID:19715344
- GRX4 (monothiol glutaredoxin GRX4): involved in, NAS PMID:19715344
- GRX5 (monothiol glutaredoxin GRX5): involved in, IGI with SSQ1 PMID:11950925; IGI with ISA2 PMID:11950925; IMP PMID:11950925; IMP PMID:12970193; 2 more
- GRX6 (glutathione-disulfide reductase GRX6): involved in, NAS PMID:27710937
- GRX7 (glutathione-disulfide reductase GRX7): involved in, NAS PMID:32910989
- ISA1 (Fe-binding Fe/S cluster assembly protein ISA1): involved in, IMP PMID:10748136; IGI with ISA2 PMID:10805735; IMP PMID:10805735; IEA; 1 more
- ISA2 (Isa2p): involved in, IGI with ISA1 PMID:10805735; IMP PMID:10805735; IMP (has input LEU1; has input BIO2; has input ACO1) PMID:10913600; IBA
- ISD11 (Isd11p): involved in, IMP PMID:16341089; IMP PMID:16341090; IPI with NFS1 PMID:16341090; NAS PMID:34199378; 2 more
- ISU1 (iron-binding protein ISU1): acts upstream of or within, IMP PMID:31040179 | involved in, IMP PMID:10588895; IGI with ISU2 PMID:12970193; IMP PMID:15143178; NAS PMID:34199378; 1 more
- ISU2 (putative iron-binding protein ISU2): involved in, IMP PMID:10588895; IMP PMID:15143178; IEA
- JAC1 (J-type chaperone JAC1): involved in, IMP PMID:11171977
- MET18 (Met18p): involved in, IMP PMID:22678362; NAS PMID:22678362
- NAR1 (iron-sulfur cluster assembly protein NAR1): involved in, IMP PMID:15103330; IMP PMID:19385603; IBA
- NBP35 (Fe-S cluster-binding ATPase): involved in, IMP PMID:15728363; IDA PMID:17401378; IEA; IBA
- NFS1 (cysteine desulfurase): involved in, IMP PMID:12970193; IDA PMID:15220327; NAS PMID:34199378; IBA; 1 more
- NFU1 (Nfu1p): involved in, IMP PMID:10468587; IMP PMID:10588895; IMP (has input BIO2) PMID:12065597; IEA
- POS5 (NADH kinase): involved in, IMP PMID:20889970
- SDH6 (Sdh6p): involved in, NAS PMID:19465911
- SSC1 (Hsp70 family ATPase SSC1): involved in, IBA
- SSQ1 (Hsp70 family ATPase SSQ1): involved in, IMP PMID:11171977; IMP PMID:9813017; IBA
- TAH18 (NAPDH-dependent diflavin reductase): involved in, IDA PMID:20802492; IMP PMID:20802492; IEA
- YAH1 (adrenodoxin): involved in, IDA PMID:10655482; IMP PMID:12970193; NAS PMID:34199378
- YFH1 (ferroxidase): involved in, IMP PMID:12065597; IMP PMID:12221295; IDA PMID:12947415; IMP PMID:12947415; 6 more

Complexes and other annotated entities (13):
- GRX3 iron-sulfur cluster assembly homodimer complex: involved in, NAS PMID:19715344
- GRX5 iron-sulfur cluster assembly homodimer complex: involved in, NAS PMID:24032439
- BOL1-GRX5 iron-sulfur cluster assembly complex: involved in, NAS PMID:27532773
- CIA targeting complex: involved in, NAS PMID:22678362
- CFD1-NBP35 Fe-S cluster assembly complex: involved in, IDA PMID:17401378
- GRX6 iron-sulfur cluster assembly homodimer complex: involved in, NAS PMID:27710937
- BOL3-GRX5 iron-sulfur cluster assembly complex: involved in, NAS PMID:27532773
- TAH18-DRE2 complex: involved in, IDA PMID:20802492
- BOL2-GRX4 iron-sulfur cluster assembly complex: involved in, NAS PMID:19715344
- GRX7 iron-sulfur cluster assembly homodimer complex: involved in, NAS PMID:32910989
- Mitochondrial NIAUFX iron-sulfur cluster assembly complex: involved in, NAS PMID:34199378
- BOL2-GRX3 iron-sulfur cluster assembly complex: involved in, NAS PMID:19715344
- GRX4 iron-sulfur cluster assembly homodimer complex: involved in, NAS PMID:19715344
